GO term: somite rostral/caudal axis specification
Species: Rattus norvegicus
Database: Gene Ontology annotations
Description: The establishment, maintenance and elaboration of the rostro-caudal axis of a somite, prior to the morphological formation of a somite boundary.
Identifier: GO:0032525
Synonyms: somite rostrocaudal axis specification
Parent terms: is a embryonic axis specification; is a anterior/posterior axis specification; part of somitogenesis
Aspect: biological process
Evidence codes: IBA biological aspect of ancestor; ISO sequence orthology

Genes annotated directly (2):
- Mesp1 (mesoderm posterior bHLH transcription factor 1): involved in, IBA
- Ripply2 (ripply transcriptional repressor 2): acts upstream of or within, ISO | involved in, ISO

Genes annotated directly: acts upstream of or within, ISO (12):
Epb41l5 Foxa2 Gdf3 Kdm6a Lhx1 Mesp2 Nrarp Otx2 Ripply1 Smad4 Tbx6 Tmed2
